Compound: Kinome_856
Species: Homo sapiens
Database: DSigDB
Evidence: kinase inhibitor profiling, Roche panel

Targets (4):
- AKT1 (AKT serine/threonine kinase 1): Ki 10.0 nM
- CLK2 (CDC like kinase 2): Ki 5.01187 nM
- DYRK1A (dual specificity tyrosine phosphorylation regulated kinase 1A): Ki 3.98107 nM
- RPS6KA3 (ribosomal protein S6 kinase A3): Ki 10.0 nM
